MRGPRX4 (Homo sapiens): relations recorded in curated interaction databases

MRGPRX4 interacts with ANKRD13D (BioGRID) [PMID 33961781]; ATP1A3 (BioGRID) [PMID 33961781]; DNAJB4 (BioGRID) [PMID 33961781]; PTDSS2 (BioGRID) [PMID 33961781]; SPG7 (BioGRID) [PMID 33961781].